Gene set: emphysema
Species: Mus musculus (genes given as human orthologs)
Database: Harmonizome dataset MPO Gene-Phenotype Associations
Description: A subcategory of chronic obstructive pulmonary disease (COPD). It occurs in people who smoke and suffer from chronic bronchitis. It is characterized by inflation of the alveoli, alveolar wall damage, and reduction in the number of alveoli, resulting in difficulty breathing. (Experimental Factor Ontology, EFO_0000464)
Link: http://www.informatics.jax.org/searches/Phat.cgi?id=MP:0001958
Set type: phenotype
Association: gene-phenotype associations from phenotyping studies of knockout mice
Measurement: association by various assays depending on phenotype

Genes (32):
CSF2, DBNL, ELN, TOM1L2, LTBP4, HCK, CRHR1, BLOC1S6, KL, EFEMP2, ITGB6, ADGRF5, ADAMTS2, LIPA, HIKESHI, RGN, SFTPC, FBLN5, SFTPD, SMPD3, HOXA5, LRP2, LOX, WWTR1, FBN1,
LYST, HMGN5, FUT8, NPAS3, PDGFA, FLNA, PDGFRA
